Phenotype: normal growth on micafungin
Species: Schizosaccharomyces pombe
Database: PomBase single-locus phenotype annotations
Description: A phenotype in which vegetative cell population growth is normal (i.e. indistinguishable from wild type) in a medium containing micafungin.
Identifier: FYPO:0002940
Synonyms: normal cell population growth in presence of micafungin; normal cell population growth on micafungin; normal vegetative cell population growth on micafungin
Parent terms: is a normal vegetative cell population growth

Genes whose perturbation gives this phenotype (5):
- cam1 (calmodulin): cam1+ (wild_type, Overexpression, cell growth assay) PMID:26628015
- sty1 (mitogen-activated protein kinase Sty1): sty1delta (deletion, cell growth assay) PMID:17881729
- ppb1 (calcium-dependent serine/threonine protein phosphatase calcineurin catalytic subunit Ppb1): ppb1+ (wild_type, Overexpression, cell growth assay) PMID:26628015; ppb1deltaC (unknown, Overexpression, cell growth assay) PMID:26628015
- cnb1 (calcineurin regulatory subunit B): cnb1+ (wild_type, Overexpression, cell growth assay) PMID:26628015
- wis1 (mitogen-activated protein kinase kinase Wis1): wis1delta (deletion, cell growth assay) PMID:17881729
